Organism: Bos taurus
Source: Gene Ontology annotations
Aspect: molecular function
Evidence codes: IEA electronic annotation

Genes annotated directly (1):
- AKR1E2: enables, IEA

GO term: 1,5-anhydro-D-fructose reductase activity
Catalysis of the reaction: 1,5-anhydro-D-glucitol + NADP+ = 1,5-anhydro-D-fructose + H+ + NADPH.
Identifier: GO:0050571
Parent terms: is a oxidoreductase activity, acting on the CH-OH group of donors, NAD or NADP as acceptor
